SEC24D (Homo sapiens): relations recorded in MSigDB transcription factor motif sets

SEC24D has its expression controlled by ATF6; BACH1; BACH2; CREB1; JUN; MAFG; MAZ; NFE2; NFE2L1; NFE2L2; NR3C1; SREBF1; XBP1.